Set: PMC8891017-41586 2022 4394 MOESM4 ESM.xlsx-ST6 - MAF enrichment-Unnamed 4 MAF
Species: Homo sapiens
Database: Enrichr library Rummagene transcription factors
Study: PMC8891017
Set type: gene sets mined from supplementary tables of open-access papers
Resource: https://rummagene.com/

Genes (466):
MLXIPL, VWF, ANXA9, TTN, TNXB, MCM8, SLC34A1, HLX, TYK2, DXO, SH2B3, CUBN, DNAAF5, FNBP4, IDH2, PPIC, SYNE1, COA8, CAND2, QSER1, KLK1, PRDM16, ELL2, XRCC3, NOD2,
E2F1, DMTF1, MAST2, POU5F1B, PPT2, CASR, SBF2, RUNX3, BPIFB2, UGT1A3, PPP1R37, OR2J1, GCKR, CDKN1B, JCAD, PNPLA3, SIX6, ABCA6, ANPEP, HLA-DQB1, AKAP6, SNRPC, DCLRE1B, PITX2, THADA,
SPINK1, SIPA1, KCNH2, FANCA, APOB, DUOX2, PRIM1, SCN5A, SLC24A5, D2HGDH, SLC35G4, UQCC1, GLP2R, DIS3L2, RPL13, COL11A1, CYP1B1, KLHL26, IDUA, GGCX, APOA5, MADD, MTRF1L, SESN1, CLPTM1,
SLC3A1, ALDH16A1, ARHGEF26, CTU2, KRT5, ZFP91, STN1, BRD8, ZNF831, DVL2, PTPN22, SWAP70, HNF4A, ITGA11, PNPT1, TMPRSS6, KIAA0408, SLC17A1, CHEK2, MRPS30, LRP5, EXO1, SLC22A4, WNT16, ADH1A,
ATM, CDKN1A, DSTYK, ST7L, ADCY3, SPIRE2, CARD9, VARS2, F5, IL6R, H1-7, AGAP1, IGHMBP2, SLC35G3, TSBP1, ELN, CLDN7, GATA5, SEMA3G, ADCY7, TMEM106B, SLC4A7, DAGLB, TNXA, ETV3L,
SLC25A37, AGT, DNMBP, POU5F1, ZNF518B, NEURL1, KIF15, PITPNM2, SYNE2, SECISBP2L, COL6A1, TSGA10IP, PPARG, ZNF365, IL33R, RAPGEF6, POLR2M, CACNA1D, ABCG2, ZFHX4, ABHD12B, MYOC, HLA-DQB2, STAT4, RABGAP1L,
SCN10A, CCDC66, GPSM1, SLC10A2, ANXA13, FES, PCNX3, LY6D, NEK4, FGB, UBE2E3, REXO1, MC1R, BAG3, TMEM266, ZBTB35, MYZAP, PGBD1, CCHCR1, MTCH1, SH2B1, BLTP3A, ANGPTL4, SLC35G6, MLX,
SLC2A9, TRAF3IP2, HDAC7, CFH, KRT6A, CEP128, HSD17B12, BMP4, GIP, VAV1, CUTA, KIF3A, OR2J3, STAB1, NACA, TMEM87B, CASP7, SBNO1, CTSS, DDR1, SIX5, BCAM, ADH1C, ALDH1A2, DOT1L,
YIF1A, UGT1A6, LPL, MMP14, OR2J2, MN1, PRRG4, TSPAN8, SMG6, ZNF800, IL11, RNF43, CDCA2, XPA, MAPK6, ADAMTS8, ARAP1, EXD1, MGST3, EPDR1, KLKB1, TMBIM1, MTAP, CFI, LIPA,
UTP4, ZPBP2, GPR158, GJB2, RTEL1, PLEKHH3, HAVCR1, KLF2, IL33, TM6SF2, TYR, MAP4K5, SERPINA1, MST1, MST1L, CCDC186, LRRC34, PCM1, LRRC17, ADAM30, SPINK8, FHIP1B, PLEKHM2, CASQ2, OCA2,
PIEZO1, HERC1, CYP11B2, ITIH5, TSEN15, CDC25A, ADH1B, LAMC1, GPR35, SLC35G5, HHIPL1, PATJ, FAM180A, ANKDD1B, CFB, MICA, CCDC181, KDF1, SPDL1, EVI5, VWA7, SLC45A2, PLCD1, RRP1B, ZFP36L2,
ATP8B1, DYNC2LI1, NOC3L, SLC44A2, CELSR2, KRT6C, SELP, EPHA3, ATP13A2, PRSS56, ENPEP, HFE, NEURL4, PNO1, KCNJ13, COL6A2, CARF, TULP1, LRRK1, BTN2A2, PCSK9, MICB, MUC5B, COLEC12, KCNJ11,
NOTCH4, CHRNA5, CERS5, UGGT2, NFATC4, BTNL2, SYPL2, PTPMT1, CD109, ADAMTS7, APOBR, F10, CYP11B1, KRT6B, PLEKHH2, TSPAN10, COG6, LTBP4, C3, CPVL, FUT2BP, OTULINL, ZSCAN12, SOS2, CREB3L1,
ANKRD31, HSPA1L, ABCG5, UMOD, MACF1, CHST3, WDR36, CLPTM1L, PAM, PGBD2, CTLA4, ZBTB7B, CGREF1, CCDC170, STKLD1, GBA1, DBH, CCDC88B, UGT1A4, ZNF750, LSP1, IL7R, LRBA, LOXL1, NPC1,
APOE, PCGF3, HTT, CPS1, PJA2, FUT2, HRCT1, PDE9A, PBXIP1, MRPS31, ANAPC4, SYNPO2L, CALD1, NCAN, ZZEF1, BDNF, IL13, COBLL1, SHANK3, SLC30A8, IFIH1, SLC44A4, NTMT2, KCNU1, INTS11,
PRRC2A, MMAB, ZC3HC1, RRAS, ASB16, ZC2HC1C, FGA, MYBPC3, MTMR3, HLA-DRA, PLCE1, NCF2, COX15, CRLF3, RPL3L, IL4R, DSG2, SAMD10, ANKH, PVR, MUC5AC, BMP3, ADAM15, NME8, TTC22,
INS, RGL3, LAMA5, TNS3, MST1R, FLACC1, NGF, WNT10A, GIPR, BTN2A1, USP8, ABCG8, TMPRSS4, GORASP1, ANXA11, AAGAB, MRPL9, UTP23, ARHGEF12, PRDM6, GRM2, NUP153, HCN4, ACP2, GNA12,
SLC39A8, SVEP1, ALOX15, BSN, PROCR, MYBPHL, PIK3R3, CHRNB1, CAV2, NEK10, PHC3, ADAMTS16, YIPF2, RP1L1, PAFAH1B2, CPNE3, UGT1A5, FCGR2A, EXOC3L2, GCOM1, UPF3A, COL4A2, BRCA1, SPEM2, CRIP3,
GABPB2, RREB1, HLA-DOB, ULK4, WFS1, SAG, WNT9B, DUSP6, ABCC6, NPR1, ALPL, BTN2A3P, GREB1, ITIH3, TGM3, HNF1A
